Organism: Mus musculus
Source: miEAA, miRWalk GO mature

microRNAs (7):
mmu-miR-124-3p, mmu-miR-93-5p, mmu-miR-20b-5p, mmu-miR-150-5p, mmu-miR-340-5p, mmu-miR-16-5p, mmu-miR-758-3p

microRNA set: GO0048255 mrna stabilization
